pre-mRNA intronic binding
Schizosaccharomyces pombe, Gene Ontology annotations

Binding to an intronic sequence of a pre-messenger RNA (pre-mRNA).

Identifier: GO:0097157
Synonyms: pre-messenger RNA intronic binding; pre-mRNA intron binding
Parent terms: is a pre-mRNA binding
Aspect: molecular function
Evidence codes: EXP inferred from experiment; IPI physical interaction

Genes annotated directly (2):
- mmi1 (YTH family RNA-binding protein Mmi1): enables, IPI with rps2202 PMID:26670050; IPI with oga1 PMID:26670050; IPI with dbp2 PMID:26670050
- rpl3001 (60S ribosomal protein eL30): enables, EXP (has input rpl3002; part of negative regulation of gene expression) PMID:21981922
